Organism: Homo sapiens
Source: Enrichr library Rummagene signatures
Set type: gene sets mined from supplementary tables of open-access papers
Resource: https://rummagene.com/

Labelled up (1586):
ABAT, ABCA6, ABCC3, ABI3BP, ABLIM3, ACAN, ACHE, ACP3, ACP6, ACTB, ACTR1B, ADAM12, ADAM19, ADAM8, ADAMTS1, ADAMTS10, ADAMTS12, ADAMTS14, ADAMTS15, ADAMTS4, ADAMTS5, ADAMTS6, ADAMTS9, ADAMTSL1, ADAMTSL4,
ADAP1, ADCY7, ADGRB1, ADGRE1, ADGRL3, ADGRL4, ADORA1, ADRA1B, ADRA1D, ADRA2A, AFAP1, AFAP1L2, AGPAT4, AGR2, AGRN, AHNAK, AHR, AIG1, AIM2, AJAP1, AKIRIN2, AKR1B10, AKR1B15, AKR1C1, AKR1C2,
AKR1C3, AKR1C4, AKR1E2, AKTIP, ALCAM, ALDH3A1, ALDH3A2, ALOX5AP, ALPK2, ALS2CL, AMIGO2, AMOTL1, AMPD3, ANGPT1, ANGPTL4, ANK3, ANKH, ANKRD1, ANKRD29, ANKRD45, ANO1, ANPEP, ANTXR2, ANXA1, AOPEP,
AOX1, AP1M2, APBB1IP, APBB2, APLN, APLP2, APOL1, APOL2, APOL3, APOL4, AQP1, AQP3, AR, ARC, ARHGAP22, ARHGAP23, ARHGDIB, ARHGEF19, ARHGEF6, ARHGEF9, ARID5A, ARL4C, ARL4D, ARL6IP6, ARSJ,
ART3, ARTN, ASF1A, ASS1, ASTN1, ATF3, ATG7, ATP2B1, ATP8B1, ATP8B3, ATXN7L3, AXL, AZGP1, B2M, B3GALT2, B3GNT3, B3GNT5, B3GNT7, B3GNT9, B4GALNT1, B4GALNT4, B4GALT1, BACE1, BACH1, BAD,
BAG3, BARX1, BASP1, BBS2, BCAM, BCAT1, BCL10, BCL11B, BCL3, BCL6, BCL9L, BDKRB1, BDKRB2, BDNF, BEND6, BEX1, BEX2, BGN, BIN1, BIRC3, BMAL2, BMERB1, BMP1, BMP2, BMP4,
BMP6, BMPER, BNC1, BORCS8-MEF2B, BTC, C1QL1, C1QTNF3, C1QTNF6, C1R, C1RL, C1S, C3, C5, CA9, CACNA1C, CACNA2D3, CACNA2D4, CACNG7, CADM1, CADM3, CADM4, CALB2, CALCOCO1, CALHM2, CALHM5,
CAMK1D, CAMK2G, CAMK2N1, CAMP, CARD10, CARD11, CARD19, CARD6, CARS1, CASK, CASP7, CATSPER1, CAV1, CAVIN1, CAVIN3, CCBE1, CCDC102A, CCDC28B, CCDC74A, CCDC74B, CCDC80, CCDC81, CCDC85B, CCL2, CCL20,
CCL26, CCL5, CCM2, CCN1, CCN2, CCN4, CD14, CD151, CD180, CD1D, CD22, CD27, CD274, CD2BP2, CD36, CD53, CD55, CD74, CD96, CDA, CDC37L1, CDC42EP1, CDC42EP2, CDC42EP5, CDCP1,
CDH11, CDH13, CDH18, CDH2, CDH6, CDIPT, CDK14, CDK2AP2, CDK5R2, CDK6, CDKN2A, CDKN2B, CDKN2C, CDR2L, CDRT4, CDYL2, CEACAM19, CEBPD, CEMIP, CEP126, CERCAM, CERKL, CFAP251, CFB, CFI,
CFL1, CHD5, CHIC2, CHMP1A, CHMP4C, CHN1, CHPF, CHPF2, CHRM3, CHRNB1, CHST1, CHST15, CHST3, CHST7, CIBAR1, CIITA, CITED2, CITED4, CKAP4, CLCF1, CLDN4, CLK4, CLSTN2, CLSTN3, CLU,
CMKLR1, CMTM3, CNGA1, CNIH2, CNKSR1, CNN2, CNOT12, CNR1, COL12A1, COL13A1, COL15A1, COL16A1, COL17A1, COL18A1, COL1A1, COL1A2, COL22A1, COL27A1, COL3A1, COL4A1, COL4A2, COL4A3, COL4A4, COL4A5, COL4A6,
COL5A1, COL5A2, COL6A1, COL6A2, COL7A1, COL8A1, COLEC10, COLEC12, COPZ2, CORO1A, CORO2A, CORO6, COTL1, COX7A1, CPA4, CPNE2, CPXM2, CRABP2, CRAT, CREB3, CREB3L1, CRIM1, CRIP1, CRIP2, CRISPLD2,
CSF1, CSF2, CSF3, CSGALNACT1, CSMD2, CSRNP1, CSRP1, CSRP2, CSTA, CSTPP1, CT45A1, CT45A10, CT45A2, CT45A3, CT45A5, CT45A6, CT45A7, CT45A8, CT45A9, CTDSP1, CTNNBIP1, CTSS, CTTNBP2NL, CTXN1, CXCL1,
CXCL12, CXCL14, CXCL2, CXCL3, CYB561, CYLD, CYP1B1, CYP27B1, CYP2S1, CYP4F11, CYP4F12, CYP4F2, CYSRT1, CYTH2, DAB1, DAGLB, DAP, DCBLD1, DCTN3, DDAH1, DDO, DDR1, DENND3, DERL3, DGAT2,
DGKA, DGKD, DGLUCY, DHRS3, DIO2, DIXDC1, DKK1, DKK3, DLG3, DLG4, DLG5, DLK2, DLL1, DLX1, DLX2, DMD, DMPK, DMWD, DNAH11, DNAJB5, DNALI1, DNM1, DNMBP, DOCK11, DOCK4,
DOCK5, DOK1, DPCD, DPF3, DPM2, DPYD, DPYSL3, DRAP1, DRC10, DRP2, DSC2, DSE, DSEL, DSG3, DUSP7, DYNLT1, DYNLT2B, EBF1, EBF4, EBI3, ECE1, ECSCR, EDIL3, EDN1, EFEMP1,
EFEMP2, EFNA4, EFNA5, EFNB1, EFNB2, EFS, EGFR, EHBP1L1, EHD1, EHD2, EHD3, EHF, ELAVL2, ELK3, ELL2, ELMO1, ELMOD1, ELOVL4, EMILIN1, EML1, EML6, EMP2, ENG, EPB41L2, EPB41L4B,
EPCAM, EPGN, EPHA1, EPHA2, EPHB1, EPHB2, EPHB3, EPN1, EPOP, ERBB2, EREG, ERMAP, ERRFI1, ESM1, ETFB, ETHE1, ETS2, ETV1, EXT1, EXT2, F2RL1, F2RL2, F3, FABP6, FAM110A,
FAM131C, FAM167A, FAM171A1, FAM180A, FAM20C, FAM234A, FAM241A, FAM3A, FAM3C, FAM43A, FAM89B, FAP, FAT3, FAT4, FBLIM1, FBLN2, FBLN7, FBN1, FBN2, FBRS, FBXL18, FBXL19, FBXW4, FERMT1, FERMT3,
FEZ1, FEZ2, FGF11, FGF2, FGF5, FGFBP1, FGFR1, FGFR2, FGFRL1, FGL2, FHAD1, FHL1, FIBCD1, FJX1, FLI1, FLNB, FLNC, FLRT2, FLRT3, FLT1, FLT3LG, FMNL1, FNDC3B, FNDC4, FOSL1,
FOXC1, FOXC2, FOXD1, FOXD2, FOXE1, FOXF1, FOXL1, FOXR2, FREM1, FREM2, FRMD6, FRMPD4, FSCN1, FSD1, FST, FSTL3, FTSJ1, FUT1, FUT8, FZD1, FZD2, FZD4, FZD8, G0S2, G6PD,
GABRE, GADD45B, GAL3ST4, GALNT10, GALNT13, GALNT5, GALNT6, GAP43, GAS6, GATA2, GATA3, GATA6, GBP1, GBP2, GBP3, GCNT1, GDNF, GEM, GFPT2, GFRA1, GFRA2, GJA1, GJA5, GLG1, GLI1,
GLI2, GLI3, GLIPR1, GLIS2, GLIS3, GLRB, GNA12, GNAI2, GNG2, GOLM2, GPR137, GPR155, GPR162, GPR173, GPR176, GPR39, GPR68, GPT2, GPX2, GPX3, GRB7, GREM1, GRIN2A, GRK5, GRM8,
GSC, H1-10, H2AX, HAND2, HAS3, HBEGF, HCLS1, HDAC7, HDGF, HECW2, HEG1, HEPH, HES7, HHEX, HIC1, HINT2, HIVEP3, HMGA1, HMGB2, HOMER3, HOXA2, HOXA3, HOXA9, HOXB2, HOXB3,
HOXB5, HOXB6, HOXB8, HOXB9, HOXC12, HOXC13, HOXD10, HPCAL1, HRCT1, HRH1, HS3ST3A1, HS3ST3B1, HS6ST3, HSPA5, HSPB3, HTR7, HYI, IBSP, ICAM5, ICOSLG, ID1, IER2, IFI44, IFITM1, IFITM2,
IFITM3, IFNE, IFT22, IFT57, IGFBP3, IGFBP5, IGFBP6, IL11, IL13RA2, IL15RA, IL18, IL18R1, IL1A, IL1B, IL1R1, IL20RB, IL31RA, IL33R, IL4I1, IL4R, IL6, IL7, IL7R, INAVA, INHA,
INHBA, INHBB, INHBE, INMT, INPP5J, IP6K2, IQSEC2, IRAK1, IRAK2, IRAK3, IRF1, IRF6, IRF7, ISG15, ISY1, ISY1-RAB43, ITGA1, ITGA11, ITGA2, ITGA4, ITGA5, ITGA6, ITGB1, ITGB4, ITGB5,
ITGBL1, ITM2B, ITPRID2, JAM2, JMJD1C, JUN, JUNB, JUP, KAZALD1, KCNE4, KCNG1, KCNJ15, KCNK1, KCNK5, KCNMA1, KCNMB2, KCNN3, KCNN4, KCNQ3, KCTD11, KDELR2, KHDRBS3, KIAA0040, KIAA1217, KIAA1755,
KIF21B, KIFC2, KIRREL3, KLC3, KLF4, KLF5, KLF7, KLHL4, KLK6, KLRC2, KLRC4, KRCC1, KRT14, KRT15, KRT16, KRT17, KRT18, KRT5, KRT6A, KRT6B, KRT6C, KRT7, KRT80, KRT81, KRT86,
KRT9, KSR1, LAMA3, LAMA5, LAMB1, LAMB3, LAMC2, LARP6, LASP1, LCAT, LCN2, LCTL, LDB2, LDOC1, LEPR, LGALS1, LGALS9, LGALS9B, LGALS9C, LGI4, LGR6, LIFR, LIMCH1, LMO4, LMO7,
LOXL1, LOXL2, LOXL3, LOXL4, LPAR1, LPL, LRIG1, LRP1, LRP10, LRRC15, LRRC17, LRRC49, LRRC8A, LSM6, LSP1, LTB4R, LTB4R2, LTBP1, LTBP2, LTBP3, LTBP4, LUC7L, LYPD6B, MACF1, MAFK,
MAL2, MAML2, MAP1B, MAP2, MAP3K14, MAP4K4, MAP7D1, MAP9, MAPK13, MAST4, MATN3, MBD2, MBOAT7, MCL1, MCUB, MDFI, MED10, MED30, MEF2B, MEIS3, MEIS3P1, MEIS3P2, METTL27, MEX3D, MGAT3,
MGLL, MGP, MICAL2, MICALL2, MINDY4, MLKL, MLLT11, MMP1, MMP10, MMP11, MMP15, MMP16, MMP19, MMP2, MMP9, MN1, MOSMO, MPG, MRC2, MRPL28, MRPS6, MSR1, MT1X, MT2A, MTMR11,
MUC1, MUC15, MUC5B, MVP, MXD1, MXD3, MXRA8, MYADM, MYL6, MYLK, MYOF, MYOZ2, MYPN, MZF1, NAAA, NAGS, NALF1, NAP1L2, NCAM1, NCF2, NDP, NDRG1, NECAP2, NECTIN1, NECTIN2,
NECTIN3, NECTIN4, NEGR1, NET1, NETO1, NEUROG2, NEXN, NFASC, NFATC4, NFE2L3, NFIC, NFIX, NFKB2, NFKBIA, NFYB, NGEF, NGF, NGFR, NHERF2, NHS, NIBAN2, NID1, NIPAL1, NKD2, NKX6-1,
NLGN2, NLGN4X, NLGN4Y, NLRC5, NLRP1, NLRP3, NME7, NMI, NNMT, NOG, NOSIP, NOTCH1, NOVA2, NPTX1, NPTX2, NR2F1, NR2F2, NRARP, NRBP1, NRG1, NRGN, NRP1, NRXN3, NT5E, NTF3,
NTM, NTN4, NTNG1, NTNG2, NTRK3, NTSR1, NUAK1, NUAK2, NUCB2, NUDT16L1, NXF3, OASL, OCIAD2, ODAD2, OLFML2A, OLFML2B, OLFML3, OPCML, OR2W3, ORAI2, OSBP2, OSBPL3, OSCAR, OSMR, OTUD5,
OTULINL, OXTR, P2RY6, P3H1, P3H2, P4HA2, P4HA3, P4HTM, PALM2AKAP2, PALM3, PAM, PAPPA, PAQR6, PARM1, PARP12, PBX3, PCBP3, PCDH1, PCDH10, PCDH11X, PCDH11Y, PCDH12, PCDH18, PCDHA1, PCDHA6,
PCDHA7, PCDHA8, PCDHA9, PCDHB10, PCDHB11, PCDHB12, PCDHB13, PCDHB14, PCDHB15, PCDHB2, PCDHB8, PCDHB9, PCDHGB1, PCDHGB2, PCDHGC3, PCNX2, PCOLCE, PCSK5, PCSK7, PDCD1LG2, PDE1C, PDE4A, PDGFA, PDGFB, PDGFC,
PDGFRA, PDGFRB, PDIA2, PDLIM2, PDLIM7, PDZD2, PEAR1, PELO, PHEX, PHF21A, PHLDB2, PIAS3, PID1, PIK3CG, PIM1, PIN4, PINK1, PIP5KL1, PIPOX, PITPNM1, PITPNM2, PITPNM3, PITX1, PKDCC, PKIG,
PKP2, PKP3, PLA2G7, PLAGL1, PLAU, PLAUR, PLBD1, PLCB3, PLCD3, PLCE1, PLEC, PLEK2, PLEKHG5, PLEKHH3, PLEKHN1, PLIN3, PLOD2, PLP2, PLPP1, PLXNA3, PMAIP1, PMEPA1, PNPLA2, PODXL, POGLUT2,
POGLUT3, POLD4, PORCN, POSTN, POU2F2, PPIC, PPL, PPM1M, PPP1R13L, PPP1R14B, PPP1R16A, PPP2R2B, PPP2R5B, PPP4C, PPP4R4, PRAF2, PRB1, PRB2, PRB3, PRB4, PRDM1, PRDM8, PRH1, PRH2, PRICKLE1,
PRIMA1, PRKAB1, PRKCA, PRNP, PROM2, PROX1, PRR14, PRR16, PRRT2, PRSS1, PRSS2, PRSS23, PRSS3, PRSS35, PRSS3P2, PSD3, PSD4, PSENEN, PSMB10, PSMB9, PSMD7, PSME1, PSME2, PSORS1C2, PTGER4,
PTGES, PTGFR, PTGIR, PTGS1, PTGS2, PTHLH, PTMS, PTN, PTPN22, PTPRF, PTPRN, PTX3, PXDN, PXYLP1, QSOX1, QTGAL, R3HCC1, RAB13, RAB27B, RAB31, RAB3B, RAB40C, RAC2, RAET1E, RAET1G,
RAET1L, RAP1GAP2, RAP2C, RARG, RASA1, RASSF1, RASSF4, RASSF7, RBMS2, RBP1, RBPJ, RCN1, RDH10, REC8, REEP3, REG3G, RELB, REM1, RFFL, RFLNA, RFTN1, RGMB, RGS16, RGS17, RGS2,
RGS4, RGS5, RGS7, RHBDF1, RHOC, RHOD, RHOU, RIC8A, RIGI, RIN1, RIN2, RIPOR3, RNASE1, RNASE4, RND3, RNF128, RNF152, RNF181, RNF26, ROBO3, ROBO4, ROGDI, ROM1, RPL13, RRAD,
RRAS, RSAD2, RTL5, RTL8A, RTL8B, RTL8C, RTN1, RUNX1, RUNX1T1, RUNX2, RUSC2, S100A10, S100A11, S100A14, S100A16, S100A2, S100A3, S100A4, S100A5, S100A6, S100A8, S100A9, S1PR1, S1PR2, S1PR3,
S1PR5, SAA1, SAA2, SALL1, SAMD1, SAMD11, SAMD12, SAMD9L, SAMHD1, SAP30, SCARA3, SCG2, SCG5, SCN2A, SCRG1, SCUBE3, SDC2, SDC4, SDR42E1, SEC14L2, SEC24D, SEC61B, SEC61G, SECTM1, SELENOM,
SELENOP, SEMA3A, SEMA3D, SEMA4B, SERINC2, SERPINA3, SERPINA5, SERPINB2, SERPINB7, SERPINB8, SERPIND1, SERPINE1, SERPINE2, SERPINH1, SERTAD1, SERTAD3, SERTAD4, SETD7, SEZ6L2, SFN, SGCB, SGF29, SGMS1, SH3BGRL3, SH3GL1,
SH3KBP1, SH3PXD2A, SH3RF2, SH3RF3, SHB, SHC1, SHISA5, SHISA9, SIDT2, SIGLEC15, SIPA1L1, SIPA1L2, SIX4, SIX5, SKIL, SLC10A3, SLC12A4, SLC12A8, SLC14A1, SLC15A3, SLC16A2, SLC16A3, SLC1A1, SLC1A3, SLC20A1,
SLC22A17, SLC22A4, SLC24A3, SLC25A37, SLC2A1, SLC35F1, SLC35F3, SLC38A1, SLC44A2, SLC44A5, SLC45A1, SLC6A6, SLC6A9, SLC9A7, SLCO2A1, SLCO2B1, SLFN11, SLFN13, SLIT2, SLITRK6, SLPI, SMAD3, SMAD7, SMAGP, SMOC1,
SMOX, SMTN, SMURF2, SNAI1, SNCG, SNED1, SNRPG, SNRPGP15, SNX15, SOCS1, SOCS5, SORCS2, SOX11, SOX15, SOX7, SP140, SP140L, SPAG4, SPARC, SPATS2L, SPEG, SPINT2, SPOCD1, SPOCK1, SPRED3,
SPSB3, SPTBN5, SQOR, SRGN, SRPX2, SSBP2, SSC5D, SSR2, ST14, ST6GALNAC5, ST6GALNAC6, ST8SIA4, ST8SIA5, STAC, STARD13, STAT3, STC1, STC2, STING1, STK11, STN1, STRA6, STX1A, STX1B, STX4,
STX5, SULF1, SULF2, SUN2, SUSD2, SVBP, SVEP1, SYBU, SYNJ2, SYNM, SYNPO, SYNPO2, SYT1, SYT12, SYT6, SYT7, SYTL1, SYTL3, SYTL5, TAC1, TACC2, TACSTD2, TAFA2, TAGLN, TAGLN2,
TANK, TAPBP, TAPBPL, TAX1BP3, TBC1D2, TBX3, TBXAS1, TCAF2, TCAF2C, TCEA2, TCEAL3, TCEAL5, TCF4, TCIM, TCP11L1, TDO2, TENT5B, TENT5C, TESK1, TET3, TF, TFAP2C, TFE3, TFPI, TFR2,
TGFA, TGFB1, TGFB1I1, TGFB2, TGFBI, TGM2, THBD, THBS1, THSD4, THY1, THYN1, TIAM1, TICAM2, TIMM17B, TIMP1, TIMP4, TINAGL1, TLE4, TLL1, TLR4, TM4SF1, TMC4, TMC7, TMEM121, TMEM132A,
TMEM154, TMEM156, TMEM158, TMEM171, TMEM184A, TMEM200A, TMEM205, TMEM40, TMEM42, TMEM43, TMEM44, TMEM45A, TMEM47, TMEM59L, TMEM63C, TMEM8B, TMPRSS15, TMSB10, TMTC3, TNFAIP2, TNFAIP6, TNFRSF10A, TNFRSF10B, TNFRSF10C, TNFRSF10D,
TNFRSF11A, TNFRSF11B, TNFRSF12A, TNFRSF1A, TNFRSF21, TNFRSF25, TNFRSF9, TNFSF10, TNIP1, TNIP3, TNNT1, TNRC18, TOR1A, TOR1B, TOX, TOX2, TOX3, TP63, TPBG, TPM1, TPM2, TPM4, TRAF1, TRAM2, TRERF1,
TRHDE, TRIM14, TRIM16, TRIM16L, TRIM46, TRIM55, TRIM58, TRIM8, TRIML2, TRMT112, TRPC1, TRPC4, TRPM4, TRPS1, TSLP, TSPAN13, TSPAN18, TSPAN2, TSPAN5, TSPYL2, TSSC4, TTC7A, TUBA1A, TUBA4A, TUBB2B,
TUT7, TWIST2, TWSG1, TXK, TXNDC15, TYMP, UAP1, UBASH3B, UBE2E3, UBE2QL1, UBXN1, ULBP1, ULBP2, ULBP3, UNC13A, UNC5B, UNC93B1, UTRN, VAMP1, VASN, VASP, VAT1L, VAV2, VCAM1, VCAN,
VCL, VEGFA, VEGFC, VGLL3, VIPR1, VIT, VNN1, VOPP1, VSIR, VSNL1, WBP1, WDFY2, WDR45, WDR54, WFDC2, WFDC3, WNT5A, WNT5B, WNT6, WNT7B, WNT9A, WSCD1, XDH, YIPF2, ZBTB46,
ZC3H12A, ZCCHC24, ZEB1, ZFAND2A, ZFP36, ZFP36L1, ZFTA, ZMAT4, ZMIZ2, ZNF117, ZNF185, ZNF202, ZNF358, ZNF385A, ZNF436, ZNF469, ZNF48, ZNF486, ZNF488, ZNF490, ZNF506, ZNF580, ZNF595, ZNF679, ZNF708,
ZNF716, ZNF718, ZNF722, ZNF726, ZNF728, ZNF732, ZNF735, ZNF804A, ZNF90, ZSWIM4, ZYX

Gene set: PMC9545041-PCMR-35-517-s007.xlsx-Up Down genes-Down Regulated N 1601
Study: PMC9545041
